BL7015 (ZNF8)
Homo sapiens, Harmonizome dataset NURSA Protein Complexes

Set type: protein complex
Association: protein-protein complex associations by identification of protein in complex recovered using IP-MS
Measurement: protein complex by immuno-precipitation followed by mass spectrometry

Genes (55):
- ANKRD34A (ankyrin repeat domain 34A)
- ATXN7 (ataxin 7)
- CBR1 (carbonyl reductase 1)
- CCDC86 (coiled-coil domain containing 86)
- CLTCL1 (clathrin heavy chain like 1)
- DCD (dermcidin)
- DDX17 (DEAD-box helicase 17)
- DDX39A (DExD-box helicase 39A)
- DNAH7 (dynein axonemal heavy chain 7)
- EEF1A2 (eukaryotic translation elongation factor 1 alpha 2)
- EIF2S1 (eukaryotic translation initiation factor 2 subunit alpha)
- FLT1 (fms related receptor tyrosine kinase 1)
- HNRNPK (heterogeneous nuclear ribonucleoprotein K)
- HSP90AB1 (heat shock protein 90 alpha family class B member 1)
- HSPA1B (heat shock protein family A (Hsp70) member 1B)
- HSPA2 (heat shock protein family A (Hsp70) member 2)
- HSPA5 (heat shock protein family A (Hsp70) member 5)
- HSPA6 (heat shock protein family A (Hsp70) member 6)
- HSPA8 (heat shock protein family A (Hsp70) member 8)
- HSPB1 (heat shock protein family B (small) member 1)
- KHDRBS1 (KH RNA binding domain containing, signal transduction associated 1)
- KLHL20 (kelch like family member 20)
- LMNA (lamin A/C)
- MATR3 (matrin 3)
- MCCC1 (methylcrotonyl-CoA carboxylase subunit 1)
- MCCC2 (methylcrotonyl-CoA carboxylase subunit 2)
- MTA2 (metastasis associated 1 family member 2)
- NOL11 (nucleolar protein 11)
- NOLC1 (nucleolar and coiled-body phosphoprotein 1)
- NUCLEOLIN (nucleolin multifunctional protein)
- OBSCN (obscurin, cytoskeletal calmodulin and titin-interacting RhoGEF)
- PCBP1 (poly(rC) binding protein 1)
- PPP1CA (protein phosphatase 1 catalytic subunit alpha)
- RABGAP1 (RAB GTPase activating protein 1)
- RABGAP1L (RAB GTPase activating protein 1 like)
- RAVER1 (ribonucleoprotein, PTB binding 1)
- RIF1 (replication timing regulatory factor 1)
- RPL10A (ribosomal protein L10a)
- RPL14 (ribosomal protein L14)
- SSPOP (SCO-spondin, pseudogene)
- TOP2A (DNA topoisomerase II alpha)
- TRIM28 (tripartite motif containing 28)
- TRIP13 (thyroid hormone receptor interactor 13)
- TUBA1C (tubulin alpha 1c)
- TUBA3E (tubulin alpha 3e)
- TUBB (tubulin beta class I)
- TUBB2A (tubulin beta 2A class IIa)
- TUBB4B (tubulin beta 4B class IVb)
- TUBB6 (tubulin beta 6 class V)
- TUBGCP2 (tubulin gamma complex component 2)
- TUBGCP3 (tubulin gamma complex component 3)
- USP31 (ubiquitin specific peptidase 31)
- VIRMA (vir like m6A methyltransferase associated)
- ZNF7 (zinc finger protein 7)
- ZNF8 (zinc finger protein 8)
